Gene set: negative regulation of synaptic transmission (GO:0050805)
Species: Drosophila melanogaster
Database: FlyEnrichr library GO Biological Process 2018
Set type: genes annotated to a Gene Ontology biological process

Genes (16):
- slo (slowpoke)
- dysc (dyschronic)
- Ank2 (Ankyrin 2)
- TkR99D (Tachykinin-like receptor at 99D)
- Alk (Anaplastic lymphoma kinase)
- SLC22A (SLC22A family member)
- Akt (Akt kinase)
- jeb (jelly belly)
- wgn (wengen)
- Dcp-1 (Death caspase-1)
- Fbxl4 (F box and leucine-rich-repeat gene 4)
- egr (eiger)
- Rdl (Resistant to dieldrin)
- spas (spastin)
- cpx (complexin)
- Nlg2 (Neuroligin 2)
